DASH complex (GO:0042729)
Saccharomyces cerevisiae, YeastEnrichr library GO Cellular Component 2018

Set type: genes annotated to a Gene Ontology cellular component

Genes (10):
ASK1 HSK3 DAD1 SPC34 DAM1 SPC19 DAD2 DAD4 DAD3 DUO1
